Cognitive impairment-coarse facies-heart defects-obesity-pulmonary involvement-short stature-skeletal dysplasia syndrome
Homo sapiens, Orphanet rare diseases and associated genes

A rare genetic multiple congenital anomalies/dysmorphic syndrome characterized by global developmental delay, intellectual disability, short stature, skeletal abnormalities (such as brachydactyly and vertebral anomalies), obesity, cardiac, respiratory, and genitourinary anomalies, and dysmorphic facial features (including coarse facies, thick eyebrows, synophrys, hypertelorism, short, upturned nose, and long philtrum). Additional reported manifestations are microcephaly, hearing impairment, cataract, and gastroesophageal reflux.

Identifier: ORPHA:444077
Parent terms: is a Rare syndrome with cardiac malformations; is a Malformation syndrome with short stature; is a Syndromic obesity; is a Multiple congenital anomalies/dysmorphic syndrome-intellectual disability; is a Genetic multiple congenital anomalies/dysmorphic syndrome-intellectual disability; is a Genetic malformation syndrome with short stature

Associated genes (1):
- AFF4 (ALF transcription elongation factor 4): disease-causing germline mutation(s) (gain of function), PMID:25730767
